transcription preinitiation complex assembly
Macaca mulatta, Gene Ontology annotations

The formation of a large multiprotein-DNA complex that self-assembles on gene promoter through the sequential recruitment of the general initiation factors that compose the preinitiation complex (PIC). The PIC engages the RNA polymerase on its DNA template strand and sparks polymerization of the first few RNA nucleotides.

Identifier: GO:0070897
Synonyms: DNA-dependent transcriptional preinitiation complex assembly; DNA-templated transcriptional preinitiation complex assembly
Parent terms: is a protein-DNA complex assembly; part of DNA-templated transcription initiation
Child terms with annotated genes: RNA polymerase I preinitiation complex assembly (4); RNA polymerase II preinitiation complex assembly (24); RNA polymerase III preinitiation complex assembly (1)
Aspect: biological process
Evidence codes: IEA electronic annotation

Genes annotated directly: involved in, IEA (4):
- GTF2B (general transcription factor IIB)
- BRF2 (BRF2 RNA polymerase III transcription initiation factor subunit)
- BRF1 (BRF1 RNA polymerase III transcription initiation factor subunit)
- NXPE3 (neurexophilin and PC-esterase domain family member 3)

Further genes annotated to more specific terms (28):
UBTF, ESR1, POLR1E, TAF3, TAF12, TAF1B, TAF5, TAF11, TAF7L, TAF8, A0A1D5RDF2, TAF7, BDP1, F7HPQ7, TAF4, TAF13, TAF10, GTF2A2, TAF1, A0A1D5Q9P6, TAF2, F7HPQ9, GTF2E2, TAF1L, TAF6,
TAF1C, GTF2E1, TBP
